Organism: Homo sapiens
Source: Harmonizome dataset HMDB Metabolites of Enzymes
Set type: metabolite
Association: protein-metabolite associations by manual literature curation
Measurement: association by literature curation

Genes (34):
APOA1, APOA4, APOA5, APOB, APOC3, APOE, CD36, CEL, CES1, CETP, CPT1A, CPT1B, CPT2, DGAT1, DGAT2, LIPA, LIPC, LIPE, LIPF, LIPG, LPL, MGLL, MOGAT1, MOGAT2, MOGAT3,
MTTP, P4HB, PLB1, PNLIP, PNLIPRP1, PNLIPRP2, PNPLA3, PNPLA4, SLC27A1

Gene list: TG(20:2n6/14:0/20:4(5Z,8Z,11Z,14Z))
Link: http://www.hmdb.ca/metabolites/HMDB53266
